Organism: Homo sapiens
Source: miEAA, miRPathDB GO Cellular component mature

microRNAs (4):
hsa-miR-1245b-3p hsa-miR-125a-5p hsa-miR-34a-5p hsa-miR-4512

microRNA set: pore complex
